Gene list: Granule neurons in Cerebellum
Species: Homo sapiens
Database: Enrichr library Descartes Cell Types and Tissue 2021
Set type: marker genes of a cell type
Resource: https://descartes.brotmanbaty.org/bbi/human-gene-expression-during-development/

Genes (41):
- INSM2 (INSM transcriptional repressor 2)
- GRIN2C (glutamate ionotropic receptor NMDA type subunit 2C)
- RPSAP43 (ribosomal protein SA pseudogene 43)
- LINC01037 (long independently transcribed non-coding RNA 1037)
- DIO3 (iodothyronine deiodinase 3)
- RNA5SP213 (RNA, 5S ribosomal pseudogene 213)
- DRD4 (dopamine receptor D4)
- GPC5-AS1 (GPC5 antisense RNA 1)
- Y RNA
- LINC00992 (long independently transcribed non-coding RNA 992)
- RNU4-70P (RNA, U4 small nuclear 70, pseudogene)
- KCNA1 (potassium voltage-gated channel subfamily A member 1)
- TRHDE (thyrotropin releasing hormone degrading enzyme)
- GRIN2A (glutamate ionotropic receptor NMDA type subunit 2A)
- HMCN2 (hemicentin 2)
- PCSK9 (proprotein convertase subtilisin/kexin type 9)
- KLK4 (kallikrein related peptidase 4)
- KLKP1 (kallikrein pseudogene 1)
- ST18 (ST18 C2H2C-type zinc finger transcription factor)
- LINC00314 (long independently transcribed non-coding RNA 314)
- MCHR2 (melanin concentrating hormone receptor 2)
- DYTN (dystrotelin)
- TLX3 (T cell leukemia homeobox 3)
- MUC19 (mucin 19, oligomeric (gene/pseudogene))
- CDH7 (cadherin 7)
- HMGN1P14 (high mobility group nucleosome binding domain 1 pseudogene 14)
- BMP5 (bone morphogenetic protein 5)
- LINC00113 (long independently transcribed non-coding RNA 113)
- FGF5 (fibroblast growth factor 5)
- RPS7P8 (ribosomal protein S7 pseudogene 8)
- ASB15 (ankyrin repeat and SOCS box containing 15)
- NTF3 (neurotrophin 3)
- SLC26A7 (solute carrier family 26 member 7)
- NREP-AS1 (NREP antisense RNA 1)
- GRIK2 (glutamate ionotropic receptor kainate type subunit 2)
- PRPH (peripherin)
- TRHDE-AS1 (TRHDE antisense RNA 1)
- HS3ST3A1 (heparan sulfate-glucosamine 3-sulfotransferase 3A1)
- LINC01036 (long independently transcribed non-coding RNA 1036)
- BARHL2 (BarH like homeobox 2)
- GALNT15 (polypeptide N-acetylgalactosaminyltransferase 15)
